# sympathetic nervous system development

Organism: Homo sapiens
Source: Harmonizome dataset GO Biological Process Annotations 2025
Set type: biological process
Association: gene-biological process associations from curated gene annotations
Measurement: association by literature curation

The process whose specific outcome is the progression of the sympathetic nervous system over time, from its formation to the mature structure. The sympathetic nervous system is one of the two divisions of the vertebrate autonomic nervous system (the other being the parasympathetic nervous system). The sympathetic preganglionic neurons have their cell bodies in the thoracic and lumbar regions of the spinal cord and connect to the paravertebral chain of sympathetic ganglia. Innervate heart and blood vessels, sweat glands, viscera and the adrenal medulla. Most sympathetic neurons, but not all, use noradrenaline as a post-ganglionic neurotransmitter. (Gene Ontology, GO_0048485)

Genes (16):
- GDNF (glial cell derived neurotrophic factor)
- GATA3 (GATA binding protein 3)
- SOX11 (SRY-box transcription factor 11)
- CTNNB1 (catenin beta 1)
- SEMA3F (semaphorin 3F)
- INSM1 (INSM transcriptional repressor 1)
- NF1 (neurofibromin 1)
- PHOX2B (paired like homeobox 2B)
- FZD9 (frizzled class receptor 9)
- NRP1 (neuropilin 1)
- SEMA3A (semaphorin 3A)
- SOX4 (SRY-box transcription factor 4)
- TFAP2B (transcription factor AP-2 beta)
- NTRK1 (neurotrophic receptor tyrosine kinase 1)
- ASCL1 (achaete-scute family bHLH transcription factor 1)
- NRP2 (neuropilin 2)

Link: http://amigo.geneontology.org/amigo/term/GO:0048485
